# ZFP57 (ZFP57 zinc finger protein)

Organism: Homo sapiens
Source: ChEA3 tissue library, pancreas
Content: genes co-expressed with the factor in samples of this tissue

Co-expressed genes (300):
MTND4LP30, OSM, SOX10, DYNC2H1, GLRA2, ATG9B, SEMA3B, RP11-400G3.3, LMO7, TRAJ33, AC098826.5, AC159540.14, AC006262.11, RP11-17M15.4, LA16C-13E4.3, WFDC10B, KPNA7, RP11-404F10.5, FER1L6, ANKRD36C, SPINT5P, RP11-690D19.4, CYP2C9, RP11-139K1.2, CPA6,
FGD5, ERICH1, RP11-307E17.11, SMIM12P1, ANO7, RNF39, RP11-313J2.1, CXorf65, AC092933.4, ZNF536, SPATA12, ZNF600, DEFB106A, RPS3AP39, RP11-631M6.2, LGI4, CYP3A5, PSMC1P2, RP3-405J10.2, UPF2, RESF1, TAOK3, TRIM22, PLEKHA4, HSP90AB4P,
IL2RG, EPB41L1, SLK, CCDC150P1, AC140725.8, DYNC2I1, PSMC1P7, RP11-164H5.1, OR2AO1P, RSPH6A, RSF1, MTATP6P9, ABCB5, RP11-758N13.3, BOLA3P1, CD163, BATF, RP11-731D1.3, CDH19, SULT1C2, ZMYND8, AC007327.6, RP11-16P20.2, PHF20L1, CCDC82,
NOD1, ATRX, ZFP91-CNTF, ERCC5, HMGB1P3, PCED1B, GCC2, RP11-618N24.1, KLK11, FAM133CP, AC004074.4, RPS14P4, ANKRD30BP2, ZNF736, ARID4A, STK3, OR5H1, HMGB1P19, ARPC1B, SUDS3P1, AC093826.1, ARL14, EEF1DP3, OLR1, ZC3H13,
DOCK5, GOLGA6L10, CFAP46, PMP2, SP140L, MSLN, IKBKB, ITSN2, OR10A4, NBPF19, MINDY2, EGR2, PDCL3P6, OR2A15P, RP11-89B16.2, POU5F1, RPS3AP26, RP11-536C10.3, AC008565.1, SLC38A6, PRELID3BP7, RP6-166C19.14, ZRSR2P1, KLK10, GGT8P,
RIPK3, RP11-492M19.3, RP5-1041C10.3, RP11-255B23.1, MRPS35P2, TCF7L2, CDC42EP5, PTPN18, KIF16B, IGKV3-31, SNRPEP8, CDC42BPA, EPS8L1, AC027612.4, RP11-341A22.1, CTAGE4, NSRP1P1, UGT2A1, HLA-DRB3, AC103563.2, PRICKLE3, RBM41, SLFN12L, MUSTN1, BTBD7P2,
GPATCH1, USP4, RP11-120K18.3, RP11-807C20.2, PRKCD, PSMC1P9, MICC, FAM204BP, HMGB1P24, RP11-361F19.1, DUXAP6, MOG, GAP43, FAM156B, NPSR1, ITSN1, CNTRL, EFCAB3, TBC1D3G, EIF2S2P2, RP11-341D18.2, FTLP14, IL37, VSIG1, ARHGAP45,
BAZ1A, OFD1, HMGN1P8, RP11-47I22.4, PLP1, UPF3AP3, PHF14, SLMAP, APOL1, CARD8, RP11-618M23.1, ATG14, UBAP2, LRRFIP1, MIS18BP1, SLC13A5, AHCYP3, RP11-83A24.1, IGHV5-51, POLR3DP1, AKAP13, RASA3, AC026150.6, RP11-401L13.4, RNF168,
RP11-656A10.1, EEA1, ROCK1, AC008984.5, RP11-161H23.10, DNAH2, RP11-23A22.1, DGKH, AC011816.1, PRSS51, CDH17, FOXH1, ABC13-47488600E17.1, SH2D4A, RP11-496D1.2, RPS12P26, SOX15, MDGA1, DDX10P1, MUC20, SYTL4, RPS15AP10, KLF3P1, AC006042.8, CH17-212P11.4,
FRG1HP, MYO5C, ARGLU1, AC141586.5, ZFP41, RP11-1360M22.10, FRG1GP, NIPA2P2, AC009950.1, CTD-2179L22.1, RP11-437B10.1, IGHVIII-13-1, GOLGA4, PPP1R12A, MAB21L3, SPINK9, NBPF26, FOXD3, RBM44, THAP12P7, ARHGEF10, ZC3H3, RP11-471J7.1, NBPF14, RP11-560B16.5,
MTND2P28, CCDC146, SLC9A4, LST1, CEP162, GPR132, CTD-2613O8.1, RP11-253I19.4, UBE2Q2P1, DENND3, IGHVIII-2-1, DNAAF11, MTATP6P15, PRELID3BP6, ZRSR2, INPP5D, TRIM31, PRAM1, ARHGAP21, OR5AP1P, OFD1P12Y, NCOR1, NEMF, BCL11B, CCDC66,
FBXW4P1, MMP23B, AC138645.2, INTU, CYP2C58P, CASP8AP2, RP11-274J7.3, SLAMF7, MTATP6P3, CDA, FXYD5, PGM5P2, VSIG2, ARAP2, EFNB1, CEP135, UGT1A3, CCDC174, HMGB1P21, POU2F3, THOC2, ITGB8, CD28, DDX27, ARF1P2
